Organism: Caenorhabditis elegans
Source: Gene Ontology annotations
Aspect: cellular component
Evidence codes: IBA biological aspect of ancestor; IPI physical interaction

Genes annotated directly (5):
- air-1 (Aurora kinase): part of, IBA
- air-2 (Aurora/IPL1-related protein kinase 2): part of, IPI PMID:12707312; IBA
- bir-1: part of, IPI PMID:12707312; IBA
- bir-2 (Baculoviral IAP repeat-containing protein bir-2): part of, IBA
- csc-1: part of, IPI PMID:12707312

GO term: chromosome passenger complex
A eukaryotically conserved protein complex that localizes to kinetochores in early mitosis, the spindle mid-zone in anaphase B and to the telophase midbody. It has been proposed that the passenger complex coordinates various events based on its location to different structures during the course of mitosis. Complex members include the BIR-domain-containing protein Survivin, Aurora kinase, INCENP and Borealin.
Identifier: GO:0032133
Synonyms: chromosomal passenger complex; CPC complex
Parent terms: is a microtubule associated complex
